# Confetti-like hypopigmented macules

Organism: Homo sapiens
Source: DisGeNET, all sources
Class: Finding

Score 0.1 to 0.3 (8):
- CDKN1A (cyclin dependent kinase inhibitor 1A)
- CDKN1B (cyclin dependent kinase inhibitor 1B)
- CDKN2B (cyclin dependent kinase inhibitor 2B)
- CDKN2C (cyclin dependent kinase inhibitor 2C)
- MEN1 (menin 1)
- NONO (non-POU domain containing octamer binding)
- TSC1 (TSC complex subunit 1)
- TSC2 (TSC complex subunit 2)

UMLS: C1851705
